Organism: Homo sapiens
Source: miEAA, MNDR precursor

microRNAs (1):
- hsa-mir-9-1

microRNA set: Mast cell neoplasm
